# nuclear export

Organism: Rattus norvegicus
Source: Gene Ontology annotations
Aspect: biological process
Evidence codes: IBA biological aspect of ancestor; IEA electronic annotation; IMP mutant phenotype; ISO sequence orthology; ISS sequence or structural similarity

The directed movement of substances out of the nucleus.

Genes annotated directly (9):
- Atxn1 (ataxin 1): involved in, ISS; ISO
- Akap13 (A-kinase anchoring protein 13): involved in, IMP PMID:18951085
- Malt1 (MALT1 paracaspase): involved in, IEA; ISO
- Lsg1 (large 60S subunit nuclear export GTPase 1): involved in, ISS; IEA; ISO
- Rita1l1 (RBPJ interacting and tubulin associated 1 like 1): involved in, IEA; IBA
- Hnrnpa1 (heterogeneous nuclear ribonucleoprotein A1): involved in, ISS; ISO
- Ranbp2 (RAN binding protein 2): involved in, IBA; ISO
- Rangap1 (RAN GTPase activating protein 1): involved in, IEA; ISO
- Rita1 (RBPJ interacting and tubulin associated 1): involved in, IEA; IBA; ISO

Genes annotated directly: involved in, IEA (6):
Tpr, AABR07064719.2, Ipo13, Lzts2, Eif4enif1, Ranbp17

Genes annotated directly: involved in, ISO (4):
- Cdkn1b (cyclin-dependent kinase inhibitor 1B)
- Nemf (nuclear export mediator factor)
- Ube2i (ubiquitin-conjugating enzyme E2I)
- Eif4e (eukaryotic translation initiation factor 4E)

Further genes annotated to more specific terms (105):
- Nup188 (nucleoporin 188)
- Nup107 (nucleoporin 107)
- Thoc3 (THO complex subunit 3)
- Thoc6 (THO complex subunit 6)
- Eif6 (eukaryotic translation initiation factor 6)
- Hnrnpa2b1 (heterogeneous nuclear ribonucleoprotein A2/B1)
- Ranbp3 (RAN binding protein 3)
- Thoc2 (THO complex subunit 2)
- Pcid2 (PCI domain containing 2)
- Rae1 (ribonucleic acid export 1)
- Zc3h11a (zinc finger CCCH-type containing 11A)
- Ran (RAN, member RAS oncogene family)
- Thoc7 (THO complex subunit 7)
- Rbm33 (RNA binding motif protein 33)
- Nmd3 (NMD3 ribosome export adaptor)
- Nup62 (nucleoporin 62)
- Ankle1 (ankyrin repeat and LEM domain containing 1)
- Fmr1 (fragile X messenger ribonucleoprotein 1)
- Ssbl1 (small RNA binding exonuclease protection factor La like 1)
- Nup133 (nucleoporin 133)
- Nxf5 (nuclear RNA export factor 5)
- Ddx25 (DEAD-box helicase 25)
- Ythdc1 (YTH N6-methyladenosine RNA binding protein C1)
- Nop9 (NOP9 nucleolar protein)
- Nup42 (nucleoporin 42)
- Eif4a3 (eukaryotic translation initiation factor 4A3)
- Srsf3 (serine and arginine rich splicing factor 3)
- Rps15 (ribosomal protein S15)
- Hspa9 (heat shock protein family A (Hsp70) member 9)
- Nup153 (nucleoporin 153)
- Pom121l2 (POM121 transmembrane nucleoporin-like 2)
- Nutf2 (nuclear transport factor 2)
- Ranbp3l (RAN binding protein 3-like)
- Xpo7 (exportin 7)
- Cchcr1 (coiled-coil alpha-helical rod protein 1)
- Chtop (chromatin target of PRMT1)
- Thoc2l (THO complex subunit 2-like)
- Nxt2 (nuclear transport factor 2-like export factor 2)
- Egr2 (early growth response 2)
- Stradb (STE20 related adaptor beta)
- Zc3h11d (zinc finger CCCH-type containing 11D)
- AABR07025089.1
- Magoh (mago homolog, exon junction complex subunit)
- Thoc5 (THO complex subunit 5)
- Strada (STE20 related adaptor alpha)
- Pkd1 (polycystin 1, transient receptor potential channel interacting)
- Chp1 (calcineurin-like EF-hand protein 1)
- Thoc1 (THO complex subunit 1)
- Eny2 (ENY2, transcription and export complex 2 subunit)
- Ncbp3 (nuclear cap binding subunit 3)
- Smurf1 (SMAD specific E3 ubiquitin protein ligase 1)
- Rasl2-9 (RAS-like, family 2, locus 9)
- Frat1 (FRAT regulator of WNT signaling pathway 1)
- Nxt1 (nuclear transport factor 2-like export factor 1)
- Nup93 (nucleoporin 93)
- Ddx39a (DExD-box helicase 39A)
- Nup160 (nucleoporin 160)
- Alyref (Aly/REF export factor)
- Sfn (stratifin)
- Rbm15b (RNA binding motif protein 15B)
- Gle1 (GLE1 RNA export mediator)
- LOC134485936 (zinc finger CCCH domain-containing protein 11A-like)
- Xpo4 (exportin 4)
- Nup85 (nucleoporin 85)
- Adar (adenosine deaminase, RNA-specific)
- Da2-19 (uncharacterized LOC302729)
- Phax (phosphorylated adaptor for RNA export)
- Nxf3 (nuclear RNA export factor 3)
- Pabpn1 (poly(A) binding protein, nuclear 1)
- Pom121 (POM121 transmembrane nucleoporin)
- 1700009N14Rikl (RIKEN cDNA 1700009N14 gene like)
- Sem1 (SEM1 26S proteasome subunit)
- Sdad1 (SDA1 domain containing 1)
- Sarnp (SAP domain containing ribonucleoprotein)
- Ddx39b (DExD-box helicase 39B)
- Xpo5 (exportin 5)
- Ssb (small RNA binding exonuclease protection factor La)
- Fyttd1 (forty-two-three domain containing 1)
- Iws1 (interacts with SUPT6H, CTD assembly factor 1)
- Nup88 (nucleoporin 88)
- Desi1 (desumoylating isopeptidase 1)
- Ncbp2 (nuclear cap binding protein subunit 2)
- Nup155 (nucleoporin 155)
- Mcm3ap (minichromosome maintenance complex component 3 associated protein)
- Ahcyl1 (adenosylhomocysteinase-like 1)
- Poldip3 (DNA polymerase delta interacting protein 3)
- Nxf7 (nuclear RNA export factor 7)
- Gle1l1 (GLE1 RNA export mediator like 1)
- Xpo6 (exportin 6)
- Chtopl1 (chromatin target of PRMT1-like 1)
- Rbm8a (RNA binding motif protein 8A)
- AABR07055527.1
- Xpo1 (exportin 1)
- Nup62cl (nucleoporin 62 C-terminal like)
- Ncbp1 (nuclear cap binding protein subunit 1)
- Nxf2 (nuclear RNA export factor 2)
- Ltv1 (LTV1 ribosome biogenesis factor)
- Npm1 (nucleophosmin 1)
- Nxf1 (nuclear RNA export factor 1)
- Nup214 (nucleoporin 214)
- Xpot (exportin for tRNA)
- Tgfb1 (transforming growth factor, beta 1)
- Calr (calreticulin)
- Gsk3b (glycogen synthase kinase 3 beta)
- Nup98 (nucleoporin 98 and 96 precursor)

Identifier: GO:0051168
Synonyms: export from nucleus; nucleus export; substance nuclear export
Parent terms: is a nucleocytoplasmic transport
Child terms with annotated genes: ribosomal subunit export from nucleus (16); RNA export from nucleus (73); protein export from nucleus (33)
